Phenotype: abnormally localised migratory neural crest cell
Species: Xenopus laevis
Database: Xenbase phenotype annotations
Description: An abnormally localised migratory neural crest cell.
Identifier: XPO:0127479
Synonyms: abnormal position of migratory neural crest cell

Genes whose perturbation gives this phenotype (2):
- tshz1.L (teashirt zinc finger homeobox 1 L homeolog): morpholino injection PMID:16916510
- tshz1.S (teashirt zinc finger homeobox 1 S homeolog): morpholino injection PMID:16916510
